Relations of Homo sapiens CEP152 in curated interaction databases, through Pathway Commons

CEP152 interacts with A2ML1 (BioGRID) [PMID 24613305]; ACTR3 (IntAct/BioGRID) [PMID 26638075, 34079125]; ADSL (IntAct/BioGRID) [PMID 26638075]; AFDN (BioGRID) [PMID 34079125]; AGBL4 (BioGRID) [PMID 36674791]; AGPS (BioGRID) [PMID 34079125]; AKAP9 (DIP) [PMID 26297806]; ALMS1 (IntAct/BioGRID) [PMID 24613305, 26638075]; AMOT (BioGRID) [PMID 34079125]; ANAPC2 (BioGRID) [PMID 34079125]; ANK3 (BioGRID) [PMID 34079125]; ANKEF1 (IntAct) [PMID 35709258]; ANKFY1 (BioGRID) [PMID 34079125]; ANXA1 (IntAct/BioGRID) [PMID 26638075]; AP2B1 (BioGRID) [PMID 34079125]; AP3M1 (IntAct/BioGRID) [PMID 26638075]; ARFGEF3 (IntAct/BioGRID) [PMID 26638075]; ARHGAP21 (IntAct/BioGRID) [PMID 26638075]; ATG16L1 (BioGRID) [PMID 37689310]; ATXN10 (IntAct/BioGRID) [PMID 26638075]; AURKB (IntAct/BioGRID) [PMID 29568061]; CANX (IntAct) [PMID 35709258]; CAPRIN1 (IntAct) [PMID 35709258]; CC2D1A (IntAct/BioGRID) [PMID 26638075]; CCDC138 (IntAct/BioGRID) [PMID 26638075].
CEP152 interacts with CCDC14 (BioGRID) [PMID 34079125]; CCHCR1 (IntAct/DIP) [PMID 26297806]; CDC42BPA (IntAct) [PMID 35709258]; CDK5RAP2 (IntAct/DIP/BioGRID) [PMID 24613305, 26297806, 34079125]; CENPJ (IntAct/DIP/BioGRID) [PMID 20852615, 24613305, 30530478]; CEP120 (IntAct/BioGRID) [PMID 26638075]; CEP128 (IntAct/BioGRID) [PMID 24613305, 26638075]; CEP131 (IntAct/DIP/BioGRID) [PMID 24613305, 26297806]; CEP135 (IntAct/DIP/BioGRID) [PMID 24997597, 26638075, 34079125]; CEP170 (DIP) [PMID 26297806]; CEP192 (IntAct/BioGRID) [PMID 24613305, 26638075]; CEP250 (IntAct/DIP) [PMID 26297806]; CEP350 (BioGRID) [PMID 24613305]; CEP43 (IntAct/BioGRID) [PMID 26638075]; CEP57 (BioGRID) [PMID 33961781]; CEP63 (IntAct/DIP/BioGRID) [PMID 24613305, 26297806, 26638075, 33961781]; CEP72 (DIP) [PMID 26297806]; CEP85 (IntAct/BioGRID) [PMID 24613305, 26638075, 29395067]; CETN1 (BioGRID) [PMID 32060285]; CHMP4B (IntAct) [PMID 35709258]; CIP2A (BioGRID) [PMID 25833693]; CNOT1 (IntAct/BioGRID) [PMID 26638075]; CNOT10 (IntAct/BioGRID) [PMID 26638075]; CNOT3 (IntAct/BioGRID) [PMID 26638075]; CNOT9 (IntAct/BioGRID) [PMID 26638075, 29395067].
CEP152 interacts with CNTRL (IntAct/BioGRID) [PMID 26638075]; CPSF6 (IntAct) [PMID 35709258]; CROCC (IntAct/DIP) [PMID 26297806, 35709258]; CSK (IntAct/BioGRID) [PMID 26638075]; CUL2 (IntAct/BioGRID) [PMID 21145461]; DBT (IntAct/BioGRID) [PMID 26638075]; DCPS (BioGRID) [PMID 29478914]; DCTN2 (BioGRID) [PMID 34079125]; DEUP1 (BioGRID) [PMID 24613305]; DLD (IntAct) [PMID 35709258]; DLG5 (IntAct/BioGRID) [PMID 26638075]; DLST (IntAct) [PMID 35709258]; DSP (IntAct/BioGRID) [PMID 26638075]; DYNLL1 (IntAct/BioGRID) [PMID 26496610, 33961781]; DYNLL2 (BioGRID) [PMID 33961781]; ECH1 (IntAct/BioGRID) [PMID 26638075]; ECPAS (BioGRID) [PMID 20682791]; ENTR1 (IntAct/BioGRID) [PMID 26638075]; EPB41L3 (IntAct/BioGRID/HPRD) [PMID 12421765]; ERC1 (IntAct/BioGRID) [PMID 26638075]; ETV6 (IntAct/BioGRID) [PMID 35140242]; FBXL13 (BioGRID) [PMID 29348145]; G3BP2 (IntAct) [PMID 35709258]; GFAP (BioGRID) [PMID 34079125]; GLI2 (IntAct/BioGRID) [PMID 35140242].
CEP152 interacts with GOLGA1 (BioGRID) [PMID 34079125]; GPATCH1 (IntAct/BioGRID) [PMID 26638075]; GPX1 (IntAct/BioGRID) [PMID 26638075]; GSDMA (BioGRID) [PMID 24613305]; GSK3A (BioGRID) [PMID 36779422]; GSK3B (IntAct/BioGRID) [PMID 29568061, 36779422]; GYS1 (IntAct/BioGRID) [PMID 26638075]; HAUS2 (IntAct/BioGRID) [PMID 26638075]; HAUS3 (IntAct/BioGRID) [PMID 26638075]; HAUS6 (IntAct/BioGRID) [PMID 26638075]; HAUS8 (IntAct/BioGRID) [PMID 26638075]; HOOK2 (IntAct) [PMID 34882091]; IGF2BP1 (IntAct) [PMID 35709258]; IGF2BP2 (IntAct) [PMID 35709258]; IGF2BP3 (IntAct) [PMID 35709258]; INA (IntAct) [PMID 35709258]; IRF5 (IntAct/BioGRID) [PMID 21903422, 26638075, 35140242]; IRF8 (IntAct/BioGRID) [PMID 35140242]; KDM1A (BioGRID) [PMID 34079125]; KIAA0753 (DIP/BioGRID) [PMID 24613305, 26297806]; KIAA1671 (IntAct/BioGRID) [PMID 26638075]; KIF14 (IntAct/BioGRID) [PMID 26638075]; KIF1A (IntAct/BioGRID) [PMID 26638075]; KIF23 (DIP) [PMID 26297806]; KRT18 (BioGRID) [PMID 34079125].
CEP152 interacts with KRT19 (BioGRID) [PMID 34079125]; KRT222 (BioGRID) [PMID 33961781]; KRT37 (BioGRID) [PMID 33961781]; KRT38 (BioGRID) [PMID 33961781]; KRT8 (BioGRID) [PMID 34079125]; LATS1 (IntAct/BioGRID) [PMID 24255178, 34079125]; LNPEP (IntAct) [PMID 35709258]; LUZP1 (IntAct/BioGRID) [PMID 26638075]; LYAR (BioGRID) [PMID 24613305]; LZTS2 (BioGRID) [PMID 29395067]; MAP4K4 (IntAct/BioGRID) [PMID 26638075]; MAPK1IP1L (IntAct/BioGRID) [PMID 26638075]; MED4 (IntAct/BioGRID) [PMID 25281560]; MLEC (IntAct/BioGRID) [PMID 26638075]; MOV10 (IntAct) [PMID 35709258]; MTHFD1L (BioGRID) [PMID 24613305]; MYH10 (IntAct) [PMID 35709258]; MYO5A (IntAct) [PMID 35709258]; MYO9A (BioGRID) [PMID 24613305]; NCKAP1 (IntAct/BioGRID) [PMID 26638075]; NDC80 (BioGRID) [PMID 34079125]; NDEL1 (IntAct/BioGRID) [PMID 26638075]; NDUFA5 (IntAct/BioGRID) [PMID 26638075]; NEDD1 (IntAct/BioGRID) [PMID 24613305, 26638075]; NES (IntAct) [PMID 35709258].
CEP152 interacts with NIN (IntAct/BioGRID) [PMID 28718761, 35709258]; NINL (BioGRID) [PMID 28718761]; NPM1 (BioGRID) [PMID 23402259]; OFD1 (IntAct/BioGRID) [PMID 26638075]; OGDH (IntAct) [PMID 35709258]; PALLD (IntAct/BioGRID) [PMID 26638075]; PCM1 (IntAct/DIP/BioGRID) [PMID 26297806, 26638075, 34079125]; PCNT (IntAct/DIP/BioGRID) [PMID 24613305, 26297806, 26638075, 34079125]; PFN1 (BioGRID) [PMID 34079125]; PLK4 (IntAct/DIP/BioGRID) [PMID 20852615, 21059844, 24613305, 24997597, 26188084, 26496610 and 2 more]; POC5 (IntAct/BioGRID) [PMID 26638075]; PPFIBP1 (IntAct) [PMID 35709258]; PPP1R9B (IntAct) [PMID 35709258]; PRDX2 (IntAct) [PMID 35709258]; PSME3 (BioGRID) [PMID 29934401]; PSMG1 (IntAct/BioGRID) [PMID 26638075]; PTK2 (BioGRID) [PMID 34079125]; PXN (BioGRID) [PMID 34079125]; RABEP2 (BioGRID) [PMID 33961781]; RAE1 (IntAct/BioGRID) [PMID 26638075]; RARA (BioGRID) [PMID 23402259]; RASSF8 (IntAct/BioGRID) [PMID 26638075]; RET (BioGRID) [PMID 26638075, 34079125]; RGPD3 (IntAct/BioGRID) [PMID 26638075]; RNF214 (BioGRID) [PMID 29395067].
CEP152 interacts with RPF2 (IntAct/BioGRID) [PMID 26638075]; RPGRIP1L (IntAct/BioGRID) [PMID 26638075]; RRM1 (IntAct/BioGRID) [PMID 26638075]; RTL9 (IntAct/BioGRID) [PMID 26638075]; SAMD4B (IntAct/BioGRID) [PMID 26638075]; SASS6 (IntAct/BioGRID) [PMID 26638075, 34079125]; SEPTIN10 (BioGRID) [PMID 34079125]; SEPTIN9 (BioGRID) [PMID 34079125]; SIPA1L3 (IntAct/BioGRID) [PMID 26638075]; SMC2 (IntAct/BioGRID) [PMID 26638075]; SMG5 (IntAct/BioGRID) [PMID 26638075]; SMG7 (IntAct/BioGRID) [PMID 26638075]; SPAG5 (DIP) [PMID 26297806]; SQSTM1 (BioGRID) [PMID 34079125]; SRP9 (IntAct/BioGRID) [PMID 26638075]; STIL (BioGRID) [PMID 34079125]; STK26 (IntAct/BioGRID) [PMID 26638075]; SYCE1 (BioGRID) [PMID 33961781]; SYNE3 (BioGRID) [PMID 34079125]; TBK1 (IntAct/BioGRID) [PMID 26638075]; TCHP (IntAct/BioGRID) [PMID 26638075]; TIPARP (BioGRID) [PMID 35439318]; TJP1 (IntAct/BioGRID) [PMID 26638075]; TMOD1 (BioGRID) [PMID 34079125]; TNIP1 (IntAct/BioGRID) [PMID 26638075].
CEP152 interacts with TNRC6A (IntAct/BioGRID) [PMID 26638075, 29395067]; TNRC6B (IntAct/BioGRID) [PMID 26638075, 29395067]; TP53 (IntAct/BioGRID) [PMID 26638075]; TP53BP2 (IntAct/BioGRID) [PMID 26638075]; TRIM37 (BioGRID) [PMID 32908313]; TTC28 (IntAct/BioGRID) [PMID 26638075]; TTF2 (IntAct/BioGRID) [PMID 26638075]; TTK (IntAct/BioGRID) [PMID 26638075]; TUBG1 (DIP) [PMID 26297806]; TUBGCP2 (IntAct/BioGRID) [PMID 26638075]; TXLNA (IntAct/BioGRID) [PMID 26638075]; VASP (BioGRID) [PMID 34079125]; VIRMA (BioGRID) [PMID 29507755]; VMA21 (BioGRID) [PMID 26496610]; VPS33B (BioGRID) [PMID 29778605]; VPS45 (IntAct/BioGRID) [PMID 26638075]; WASHC1 (IntAct/BioGRID) [PMID 26638075]; WASHC2A (IntAct/BioGRID) [PMID 26638075]; WDR62 (IntAct/DIP) [PMID 26297806]; WDR83 (IntAct/BioGRID) [PMID 26638075]; WHAMMP3 (BioGRID) [PMID 33961781]; XRN1 (IntAct/BioGRID) [PMID 26638075]; YBX1 (IntAct) [PMID 35709258]; YWHAH (IntAct/BioGRID) [PMID 26638075, 36931259]; ZYX (BioGRID) [PMID 34079125].
CEP152 is in a complex with PLK4 (IntAct) [PMID 14681455].